Organism: Nakaseomyces glabratus CBS 138
Source: Gene Ontology annotations
Aspect: biological process
Evidence codes: IEA electronic annotation

Genes annotated directly (1):
- CAGL0H04697g: acts upstream of or within, IEA

Further genes annotated to more specific terms (3):
CAGL0J07414g, CAGL0L04774g, CAGL0K04543g

GO term: DNA-templated transcription elongation
The extension of an RNA molecule after transcription initiation and promoter clearance at a DNA-dependent RNA polymerase promoter by the addition of ribonucleotides catalyzed by an RNA polymerase.
Identifier: GO:0006354
Synonyms: DNA-dependent transcription, elongation; DNA-templated transcription, elongation; transcription elongation, DNA-dependent; transcriptional elongation, DNA-dependent
Parent terms: is a RNA biosynthetic process; part of DNA-templated transcription
Child terms with annotated genes: transcription elongation by RNA polymerase II (4)
